Organism: Homo sapiens
Source: DSigDB
Evidence: Therapeutic Target Database

Antagonist (4):
- ADRA2A (adrenoceptor alpha 2A)
- ADRA2C (adrenoceptor alpha 2C)
- HRH3 (histamine receptor H3)
- HTR3A (5-hydroxytryptamine receptor 3A)

Compound: ciproxifan
